Organism: Homo sapiens
Source: Enrichr library Rare Diseases AutoRIF ARCHS4 Predictions
Set type: genes associated with a disease
Resource: https://amp.pharm.mssm.edu/geneshot/

Genes (200):
PLAUR, DHX58, PI4K2B, EHD1, SQOR, VASP, EFHD2, SBNO2, GNAI2, PLEKHO2, HLA-B, IL10RA, AMPD3, ARHGAP45, WDR81, RASA3, OSCAR, PLXND1, SLC15A3, CISH, SH3BP1, ANXA11, ELF4, TCIRG1, SIRPA,
RELB, MOGS, MGAT1, IL15RA, ZC3H12A, HELZ2, LRCH4, HLA-A, GPSM3, AP5B1, MYH9, LILRB2, CD274, TATDN2, LAPTM5, GRN, TNFAIP2, NADK, FBRS, RAB35, PFKFB3, FCGRT, RAB5C, DIAPH1, WDR1,
XAB2, CCR5, PILRA, SUPT6H, PLEKHM2, SLC43A3, CREG1, CYTH1, ATXN2L, PIM1, ZDHHC5, NOP9, RIN3, RASSF5, PNPLA6, CMTR1, CSNK1G2, SLAMF7, LITAF, CAPZB, GRK2, ARHGEF1, SOCS3, SART1, LCP2,
TFE3, RNF19B, FMNL1, RIPK1, LAMP1, ADCY7, TNIP1, PIM3, TRAPPC10, MAPKAPK2, TNFRSF1B, FERMT3, TMBIM1, CHST11, TMEM127, GAK, LGALS9, KLF13, MYO9B, TGFB1, CTSZ, MED15, STAT5A, ESYT1, ANAPC2,
N4BP1, USF2, MINK1, CHMP4B, MAN2B1, DENND4B, ARHGAP4, PIEZO1, SZRD1, TPP1, TPCN1, ADORA2A, TLN1, CSK, ELL, TAP1, NLRC5, ARHGEF11, DCAF15, PRKCD, UNC13D, RAPGEF1, ABCC1, NFKB1, RHOG,
PPP1R18, HIRA, FURIN, RPS6KA1, REXO1, BCL3, NINJ1, DHX38, INSIG1, HAPLN3, TRIP10, ZYX, SOCS1, PPP6R1, PHF19, TMC6, SIGLEC1, STAT6, UNC93B1, GAA, MYO1G, FOSL2, GRINA, TNFRSF14, PICALM,
UPF1, SDF4, PTPN1, ACSL1, HDAC7, DNM2, ARHGEF2, SMAP2, TMEM259, TYK2, CD68, ARID5A, NUCB1, EHBP1L1, ICAM1, TBC1D2B, OGFR, GRAMD1A, PARP12, CTDSP1, SUN2, PARP10, NFKB2, SEPTIN9, IL27,
DPP7, TRAF1, MSN, STXBP2, GBP2, IL1RN, PSAP, SPHK1, TOM1, NUP210, TICAM1, STK40, PIK3R5, CLCN7, ARAP1, EML3, HCK, TRIM25, PBX2, TNF, TGOLN2, ISY1-RAB43, FLII, CEBPB, SNX9

Set: Idiopathic dilatation of the pulmonary artery
